# WP_PROGERIA_ASSOCIATED_LIPODYSTROPHY

Organism: Homo sapiens
Source: MSigDB 2026.2.Hs, WikiPathways

Progeria associated lipodystrophy

Members (22):
BANF1, FBN1, FFAR3, FNTA, ICMT, INS, KCNJ6, LMNA, LMNB1, LMNB2, MUCL3, PARP1, POLD1, PPARG, RECQL, SMAD2, SMAD3, SMAD4, SPRTN, TGFB1, WRN, ZMPSTE24

Exact source: WP5103
